Organism: Saccharomyces cerevisiae S288C
Source: Gene Ontology annotations
Aspect: molecular function
Evidence codes: IBA biological aspect of ancestor; IDA direct assay; IEA electronic annotation; IMP mutant phenotype; ISS sequence or structural similarity

Genes annotated directly (5):
- ATX1: enables, IDA PMID:17961510; IDA PMID:9346482; IBA; IEA
- COX11 (Cox11p): enables, ISS
- COX17: enables, IDA (has input SCO1) PMID:15199057; IDA (has input COX11) PMID:15199057; IMP PMID:9585572; IEA; 1 more
- SCO1 (Cu-binding protein SCO1): enables, IEA
- SCO2 (putative thioredoxin peroxidase SCO2): enables, IEA

Further genes annotated to more specific terms (1):
- CCS1

GO term: copper chaperone activity
Directly binding to and delivering copper ions to a target protein.
Identifier: GO:0016531
Synonyms: copper carrier activity
Parent terms: is a metallochaperone activity
Child terms with annotated genes: superoxide dismutase copper chaperone activity (1)
